# FucR/ExuR iModulon

Organism: Escherichia coli K-12 MG1655
Source: iModulonDB, dataset precise1k
Method: independent component analysis of an RNA expression compendium
Expression variance explained: 0.19%

Member genes:
- racC (b1351): protein RacC
- uxaB (b1521): tagaturonate reductase [Carbohydrate transport and metabolism]
- yeiQ (b2172): putative dehydrogenase, NAD-dependent [Carbohydrate transport and metabolism]
- fucO (b2799): L-1,2-propanediol oxidoreductase [Energy production and conversion]
- fucA (b2800): L-fuculose-phosphate aldolase [Carbohydrate transport and metabolism]
- fucP (b2801): L-fucose:H(+) symporter [Inorganic ion transport and metabolism]
- fucI (b2802): L-fucose isomerase [Carbohydrate transport and metabolism]
- fucK (b2803): L-fuculokinase [Nucleotide transport and metabolism]
- fucU (b2804): L-fucose mutarotase [Carbohydrate transport and metabolism]
- yqhD (b3011): NADPH-dependent aldehyde reductase YqhD [Energy production and conversion]
- uxaA (b3091): D-altronate dehydratase [Carbohydrate transport and metabolism]
- uxaC (b3092): D-glucoronate/D-galacturonate isomerase [Carbohydrate transport and metabolism]
- exuT (b3093): hexuronate transporter [Inorganic ion transport and metabolism]
- uxuA (b4322): D-mannonate dehydratase [Carbohydrate transport and metabolism]

Regulator: FucR or ExuR
Function: Fucose/galacturonate/glucuronate transport and catabolism
Category: Uncharacterized
Overlap with the known regulon: precision 79%, recall 69%
